nateglinide
Homo sapiens, Probes & Drugs

Targets (7):
- ABCC8 (ATP binding cassette subfamily C member 8): blocker; drug target
- FBXO3 (F-box protein 3): biochemical pActivity 4.75
- KCNJ11 (potassium inwardly rectifying channel subfamily J member 11): blocker; drug target
- LMNA (lamin A/C): biochemical pActivity 6.1
- PPARG (peroxisome proliferator activated receptor gamma): agonist
- SLC15A2 (solute carrier family 15 member 2): cellular pActivity 4.16
- SLC22A6 (solute carrier family 22 member 6): cellular pActivity 5.04
